epoxysqualene biosynthesis
Homo sapiens, Biocyc, Enrichment Map gene sets

Identifier: PWY-5670

Genes (2):
- FDFT1 (farnesyl-diphosphate farnesyltransferase 1)
- SQLE (squalene epoxidase)
